# Liver stem cell, Liver

Organism: Mus musculus
Source: CellMarker 2.0
Tissue: Liver
Condition: normal

Marker genes (5):
- Gata4 (GATA binding protein 4): experiment (PMID 26557474)
- Itgb1 (integrin beta 1 (fibronectin receptor beta)): reported as CD29; experiment (PMID 26557474)
- Cd44 (CD44 antigen): experiment (PMID 26557474)
- Eng (endoglin): reported as CD105; experiment (PMID 26557474)
- Epcam (epithelial cell adhesion molecule): experiment (PMID 26557474)

Cell Ontology: CL:0002195
Papers: An efficient protocol for deriving liver stem cells from neonatal mice: validating its differentiation potential. Analytical cellular pathology (Amsterdam) 2015 (PMID 26557474)
